Organism: Homo sapiens
Source: Harmonizome dataset COMPARTMENTS Text-mining Protein Localization Evidence Scores
Set type: cellular component
Association: protein-cellular component associations from automated text-mining of biomedical literature
Measurement: association by text-mining

Genes (92):
- SMR3B (submaxillary gland androgen regulated protein 3B)
- GLB1 (galactosidase beta 1)
- TRAF3IP2 (TRAF3 interacting protein 2)
- CPPED1 (calcineurin like phosphoesterase domain containing 1)
- DDIT4 (DNA damage inducible transcript 4)
- AGA (aspartylglucosaminidase)
- HLA-C (major histocompatibility complex, class I, C)
- SLC12A8 (solute carrier family 12 member 8)
- EPO (erythropoietin)
- TNIP1 (TNFAIP3 interacting protein 1)
- ZNF816 (zinc finger protein 816)
- LCE3D (late cornified envelope 3D)
- IDUA (alpha-L-iduronidase)
- SDHAF2 (succinate dehydrogenase complex assembly factor 2)
- MANBA (mannosidase beta)
- WNT10A (Wnt family member 10A)
- LGMN (legumain)
- ERAP1 (endoplasmic reticulum aminopeptidase 1)
- ASPRV1 (aspartic peptidase retroviral like 1)
- TSPO (translocator protein)
- FBXL19 (F-box and leucine rich repeat protein 19)
- ASPG (asparaginase)
- PCP4 (Purkinje cell protein 4)
- ZNF787 (zinc finger protein 787)
- GPHA2 (glycoprotein hormone subunit alpha 2)
- TRAPPC8 (trafficking protein particle complex subunit 8)
- AEN (apoptosis enhancing nuclease)
- HLA-A (major histocompatibility complex, class I, A)
- ALB (albumin)
- IFNLR1 (interferon lambda receptor 1)
- AFF3 (ALF transcription elongation factor 3)
- KDELR1 (KDEL endoplasmic reticulum protein retention receptor 1)
- NLRX1 (NLR family member X1)
- CCL22 (C-C motif chemokine ligand 22)
- TNFAIP3 (TNF alpha induced protein 3)
- RNF13 (ring finger protein 13)
- SGSH (N-sulfoglucosamine sulfohydrolase)
- RNF6 (ring finger protein 6)
- CCL17 (C-C motif chemokine ligand 17)
- DEFA5 (defensin alpha 5)
- SLC36A4 (solute carrier family 36 member 4)
- COG6 (component of oligomeric golgi complex 6)
- CCL27 (C-C motif chemokine ligand 27)
- IL31 (interleukin 31)
- ARSB (arylsulfatase B)
- PDE9A (phosphodiesterase 9A)
- GBA1 (glucosylceramidase beta 1)
- MICA (MHC class I polypeptide-related sequence A)
- HRAS (HRas proto-oncogene, GTPase)
- OR2AG1 (olfactory receptor family 2 subfamily AG member 1)
- HLA-E (major histocompatibility complex, class I, E)
- MAL2 (mal, T cell differentiation protein 2)
- IGLV7-43 (immunoglobulin lambda variable 7-43)
- IRAK3 (interleukin 1 receptor associated kinase 3)
- PBK (PDZ binding kinase)
- IFIH1 (interferon induced with helicase C domain 1)
- HMOX1 (heme oxygenase 1)
- LCE3B (late cornified envelope 3B)
- LCE3C (late cornified envelope 3C)
- CNOT8 (CCR4-NOT transcription complex subunit 8)
- GUSB (glucuronidase beta)
- DEFB1 (defensin beta 1)
- P4HB (prolyl 4-hydroxylase subunit beta)
- GNS (glucosamine (N-acetyl)-6-sulfatase)
- HEXA (hexosaminidase subunit alpha)
- LMX1B (LIM homeobox transcription factor 1 beta)
- MGAM (maltase-glucoamylase)
- SCAI (suppressor of cancer cell invasion)
- GCDH (glutaryl-CoA dehydrogenase)
- REL (REL proto-oncogene, NF-kB subunit)
- SULT1A4 (sulfotransferase family 1A member 4)
- GIPC1 (GIPC PDZ domain containing family member 1)
- FRS2 (fibroblast growth factor receptor substrate 2)
- GJB2 (gap junction protein beta 2)
- PGC (progastricsin)
- SEC63 (SEC63 protein translocation regulator)
- SERPINB8 (serpin family B member 8)
- GCH1 (GTP cyclohydrolase 1)
- SMUG1 (single-strand-selective monofunctional uracil-DNA glycosylase 1)
- SH2D3C (SH2 domain containing 3C)
- BCKDHA (branched chain keto acid dehydrogenase E1 subunit alpha)
- SULT1A1 (sulfotransferase family 1A member 1)
- TP53INP1 (tumor protein p53 inducible nuclear protein 1)
- IL12B (interleukin 12B)
- NAGLU (N-acetyl-alpha-glucosaminidase)
- MSX1 (msh homeobox 1)
- GZMM (granzyme M)
- TYROBP (transmembrane immune signaling adaptor TYROBP)
- MMP2 (matrix metallopeptidase 2)
- ACTB (actin beta)
- SORD (sorbitol dehydrogenase)
- FURIN (furin, paired basic amino acid cleaving enzyme)

Set: storage vacuole
A vacuole that functions primarily in the storage of materials, including nutrients, pigments, waste products, and small molecules. (Gene Ontology, GO_0000322)
